respiratory chain complex I
Gallus gallus, Gene Ontology annotations

Respiratory chain complex I is an enzyme of the respiratory chain. It consists of several polypeptide chains and is L-shaped, with a horizontal arm lying in the membrane and a vertical arm that projects into the matrix. The electrons of NADH enter the chain at this complex.

Identifier: GO:0045271
Synonyms: NADH dehydrogenase (ubiquinone) complex; NADH dehydrogenase complex (ubiquinone); NADH-Q oxidoreductase complex
Parent terms: is a NADH dehydrogenase complex; is a respiratory chain complex; is a transmembrane transporter complex
Aspect: cellular component
Evidence codes: IBA biological aspect of ancestor; IEA electronic annotation; ISS sequence or structural similarity

Genes annotated directly (5):
- NDUFV3 (NADH:ubiquinone oxidoreductase subunit V3): part of, IEA; IBA
- MT-ND4L: part of, ISS; IBA; IEA
- NDUFA11 (NADH:ubiquinone oxidoreductase subunit A11): part of, IEA; IBA
- NDUFB2 (NADH:ubiquinone oxidoreductase subunit B2): part of, IEA; IBA
- NDUFB4 (NADH dehydrogenase (ubiquinone) 1 beta subcomplex, 4, 15kDa): part of, IBA; ISS

Genes annotated directly: part of, IEA (10):
MT-ND6, NDUFA12, NDUFA13, NDUFA6, NDUFA8, NDUFA9, NDUFAF2, NDUFB10, NDUFB8, NDUFS6

Genes annotated directly: part of, IBA; IEA (20):
- NDUFB9 (NADH:ubiquinone oxidoreductase subunit B9)
- NDUFA10 (NADH:ubiquinone oxidoreductase subunit A10)
- NDUFAB1 (NADH:ubiquinone oxidoreductase subunit AB1)
- NDUFB5 (NADH:ubiquinone oxidoreductase subunit B5)
- MT-ND1
- NDUFV2 (NADH:ubiquinone oxidoreductase core subunit V2)
- NDUFS1 (NADH:ubiquinone oxidoreductase core subunit S1)
- NDUFA2 (NADH:ubiquinone oxidoreductase subunit A2)
- NDUFS2 (NADH:ubiquinone oxidoreductase core subunit S2)
- NDUFV1 (NADH:ubiquinone oxidoreductase core subunit V1)
- NDUFB3 (NADH:ubiquinone oxidoreductase subunit B3)
- ND2 (NADH dehydrogenase subunit 2)
- NDUFS8 (NADH:ubiquinone oxidoreductase core subunit S8)
- NDUFB6 (NADH:ubiquinone oxidoreductase subunit B6)
- MT-ND3
- NDUFA5 (NADH:ubiquinone oxidoreductase subunit A5)
- NDUFS7 (NADH:ubiquinone oxidoreductase core subunit S7)
- MT-ND4
- ND5 (NADH dehydrogenase subunit 5)
- NDUFS3 (NADH:ubiquinone oxidoreductase core subunit S3)

Genes annotated directly: part of, IBA (4):
- MT-ND2
- MT-ND5
- NDUFB11 (NADH:ubiquinone oxidoreductase subunit B11)
- NDUFS4 (NADH:ubiquinone oxidoreductase subunit S4)
